Phenotype: small cervical lymph nodes
Species: Mus musculus
Database: Mouse Genome Informatics, Mammalian Phenotype annotations of single-gene genotypes
Description: reduced size of the lymph nodes found near the neck and shoulders
Identifier: MP:0030011
Synonyms: decreased cervical lymph node size; reduced cervical lymph node size
Parent terms: is a small lymph nodes; is a abnormal cervical lymph node morphology

Genes whose perturbation gives this phenotype (1):
- Rag2 (recombination activating gene 2): Rag2<tm1Avla>/Rag2<tm1Avla> PMID:17476358
